Gene list: HSF1 23293686 ChIP-Seq STHDH STRIATAL Mouse
Species: Mus musculus
Database: Enrichr library ChEA 2022
Study: PMID:23293686
Set type: target genes near binding peaks of a transcription factor in ChIP experiments
Resource: https://maayanlab.cloud/chea3/

Genes (649):
Jarid2 Jrk Tubb1 Optc Elk3 Gpx6 Ogfod2 Magi3 Ttc3 Fbln2 Ears2 Fance Ptov1 Slit3 Bicd2 Zmat5 Gja1 Morc4 Prss16 Ell Gsg1 Asb11 Hivep1 Med21 Cyb5r4
Tnk2 Padi3 Kntc1 Hspa8 Chd5 Zc3hav1 Dnajb1 Armc2 Mrps6 Hsp90ab1 Gpr176 Mrgpre Eif4b Mpzl1 Mif4gd Hagh Dnajb7 Mrps23 Rab11a Txnrd1 Cpn1 Osgin1 Rabac1 Hoxb7 Gnas
Leprotl1 Higd1a Pole4 Trim27 Mynn Mical3 Nadk Tcp1 Cdkl3 Ptch1 Xpnpep3 Dusp1 Set St13 Fadd Hes7 Unc93b1 Anxa2 Polg Orm2 Loxl4 Use1 Dzip1l Dnajb5 Ctsb
Glp1r Abcc1 Aox1 Arhgap10 Rbm8a Rpl6 Mc3r Arfip1 Lrp6 Nbr1 Nup153 Frmd4a Palb2 Actb Emilin3 Ahsa1 Scaf1 Zfp36 Ifitm5 Ptprs Bst2 Grin3b Klc1 Uspl1 Hspa1a
Ncoa7 Arl5c Them4 Casp14 Rras Maff Dnmt1 Psmc3ip Anxa4 Lgals1 Kpnb1 Sulf2 Ints2 Cenpt Atp6v1g1 Zfand2a Ints5 Abcd1 Hmgcll1 Serping1 Lman2l Lims1 Ccdc88c Ggt6 Cct3
Aurkb Zfand1 Ppwd1 Ubb Znhit3 Hspa1l Imp4 Kctd18 Eeig2 Pi4k2b Syf2 Ctnna3 Got1 Dcun1d5 Thbs2 Apba3 Smarcc2 Ptma Ppp3ca Pfdn5 Ap4e1 Dffa Pole2 Irak2 Slc38a2
Snx24 Cbx3 Dennd1b Gal3st1 Dnajc11 Gapdh Deaf1 Angptl4 Rabl2 Kiss1r Dctn5 Hspb8 Mok Sgce Anp32e Utrn Phlda1 Zc3h12a Slc12a8 Golga1 Mpdz Traf3 Psca Morf4l2 Matr3
Fahd1 Timp3 Cyb561 Creb3l3 Pgf Stim2 Wdr18 Psma7 Ube2d3 Pknox1 Has1 Cars2 Sf3b2 Tmem107 Ganab Plk1 Hrh1 Akt1s1 Cflar P4ha1 Atp2c1 Esco2 Mdm4 Setx Mrps2
Psma3 Actr5 Cct8 Gpr68 Tns3 Lsm2 Il17rc Tmem39b Micall1 Pla2g3 Clptm1l Nr0b2 Fkbp4 Wwp2 Rs1 Ubc Dkk3 Mycbpap Bbs12 Itga6 Ywhah Chd3 Brsk1 Ubfd1 Klhl26
Hspb2 Gfra4 Azin1 Rnase12 Rsad1 Pdia3 Cebpb Bag3 Vstm2l Zmiz2 Cept1 Spen Dnaja4 Slc35c1 Lta4h Invs Atf3 Sin3b Bsg Brms1 Rhof Irak3 Canx Cenpk Aifm3
Il1rl1 Pmaip1 Mrpl38 Gdf15 Stam Rnf207 Tcp11l1 Tmem59l Htra3 Ppp1cc Macrod1 Enah Xirp1 Mrpl18 Drg2 Wnt7b Rai1 Mtrf1 Wfdc1 Hdlbp Prmt5 Fbxl14 Sfn Bcar1 Acoxl
Slc25a15 Gadd45g Cys1 Pigp Pglyrp2 Sit1 Hspa1b Btc Tia1 Polr3e Ypel5 Usp3 Tmem50a Tpst2 Trim7 Mtf1 Fbxo31 Aff1 Snx3 Nme1 Narf Mbnl1 Jmjd6 Cnfn Zcchc2
Irgm1 Sh3kbp1 Neurod2 Tmem63b Creld1 Spty2d1 Foxa1 Hspd1 Rnf150 Tspyl2 Dbh Capn2 Myo5c Pgd Tsen2 Slc19a2 Ormdl3 Ccnd3 Prdx1 Ubqln1 Ltbp3 Pcyox1 Api5 Grap Stip1
Rin3 Phkg1 Myo1d Exosc6 Rbm38 Hcst Ephb6 Magoh Kcna7 Col6a3 Herc4 Flnb Rsrc2 Ctsz Tmprss9 Dscaml1 Slc25a38 Snai1 Tyrobp Abt1 Kctd2 Laptm4b Ube2h Atp6v1a Mns1
Rab31 Vps18 Agbl5 Ccdc25 Ube2a Lasp1 Prss23 Zmym5 Fbxo7 Mrpl14 Mrpl54 Foxn1 Lck Supt5 Chchd2 Cd300e Hrnr Lsm4 Cyld Elovl5 Trim41 Lhb Sacm1l Nfat5 Rab5a
Traf1 Kif21a Tmem33 Tpi1 Tubgcp4 Aup1 Stard6 Myo1h Acacb Ube2g2 Ube2f Plekhf1 Enox1 Cbx6 Gpr161 Tk1 Eef2k Coasy Smpdl3b Mcl1 Wnt1 Mfsd11 Bnipl Slc5a3 Wbp4
Aptx Mrfap1 Myl7 Med16 Eif4a2 Fgfr4 Plod2 Cmtm4 Slc25a29 Dact2 Ogn Rcan1 Mat2a Gga3 Hnrnpa2b1 Dynll1 Prkab2 Cck Cnpy1 Amotl2 Chrac1 Arid3a Lrp1 Epn3 Ilf2
Clu Pold1 Hsp90b1 Hdac1 Ss18l1 Trpv2 Cxcl10 Tbc1d17 B3gnt7 Pex14 Triobp Dnaja1 Iqce Aldh2 Ret Stat6 Cltb Plxdc1 Stk36 Fubp1 Sema3e Lmnb1 Slc35b2 Hoxb5 Vwa1
Glipr1 Elf1 Npas4 Ywhag Tax1bp3 Eif3h Tmbim4 Spsb2 Chordc1 Gzmm Sema4d Psmd3 Dcakd Hsp90aa1 Ddit4 Tagln Smyd4 Clcn6 Ndufab1 Nutf2 Ang Btg1 Cct7 Kif3b Papola
Ube2v1 Ass1 Hes2 Slc1a7 Prrg4 Hivep3 Arl6ip4 Ndufs7 Ddr2 Azi2 Rnase4 Fosb Hexim2 Rnf25 Sppl3 Il4i1 Fhad1 Serpinh1 Mafk Tulp2 Tead4 Mrps7 Ift140 Ifitm2 Rpl22
Cenpf Gjb5 Gla Nr1h4 Xpo1 Afmid Vma22 Rab32 Foxd3 Timm9 Artn Cryab Mnt Mx2 Lgals7 Sdc4 Dnajb4 Bnip1 Mrpl33 Rasa4 Txnip Pex11b Commd1 Shf Pde4c
Usp33 Rangap1 Sec14l1 Cct5 Zmat2 Zmynd11 Shq1 Cct4 Dnmbp Arid5b Lrrc61 Stmn1 Arpc1b Nr1h2 Nol12 Sparc Rrp9 Fam76b Arl4a Hmg20b Gal3st3 Myo3b Rpa1 Thap11 Lipe
Rasgef1b Sbno2 Mthfr Map2k2 Gse1 Comp Opn1sw Ablim1 Esr1 Pllp Htra2 Jun Zkscan1 Col27a1 Ptges3 Numb Pitpnm2 Aloxe3 Myo18a Zkscan5 Taok3 Npr1 Mlx Bcap31 Ube2b
Nudc Gramd1b Nfe2l1 Ddx23 Tmem80 Pgs1 Sf1 Hspe1 Cpne5 Ncln Ndufa6 Gsn Osbpl3 Cacybp Gjb4 Peg10 Trim65 Dync2h1 Ier5 Tm7sf3 Gfra1 Plekhg2 Fkbp8 Wdr1 Gipc3
Ppid Catsper2 Atad2 Fbxo42 Nfam1 Ccdc117 Hsf2 Doc2b Flnc Trib3 Slc37a2 Tpt1 Rundc3a Gcnt2 Cit Rps13 Cep57 Sema4b Srxn1 Zbtb38 Limd1 Hoxb6 Itgb7 Mknk2 Cct6a
Ubr2 Brca1 Parp3 Ascc1 Acot7 Osmr Lamc2 Hspb1 Heatr5a Tmpo Fbxw8 Cnksr3 Btn1a1 Gdf1 Tspan11 Ing1 Hspa4l Ddi2 Oaz1 Psph Tpcn1 Irs1 Arrdc5 Aldh3b1
